GO term: N-acetylgalactosaminide beta-1,3-galactosyltransferase activity
Species: Dictyostelium discoideum
Database: Gene Ontology annotations
Description: Catalysis of the reaction: an N-acetyl-alpha-D-galactosaminyl derivative + UDP-alpha-D-galactose = a beta-D-galactosyl-(1->3)-N-acetyl-alpha-D-galactosaminyl derivative + UDP + H+.
Identifier: GO:0016263
Synonyms: glycoprotein-N-acetylgalactosamine 3-beta-galactosyltransferase activity
Parent terms: is a UDP-galactosyltransferase activity; is a beta-1,3-galactosyltransferase activity; is a catalytic activity, acting on a glycoprotein
Aspect: molecular function
Evidence codes: IDA direct assay

Genes annotated directly (1):
- pgtA (GlcNAc transferase): enables, IDA (has input fpaA; has input UniProtKB:Q557E4) PMID:12244067
